ARNTL (basic helix-loop-helix ARNT like 1)
Homo sapiens, ChEA3 tissue library, muscle

Content: genes co-expressed with the factor in samples of this tissue

Co-expressed genes (300):
ZBTB38, DENND4A, CHMP1B, RP11-288H12.3, SIK2, FMNL2, MEGF11, CBLB, RPGR, ZNF343, LONRF3, MCTP1, PDK4, ANKRD27, CCNH, EVA1C, CREBRF, RFFL, SAMD8, IRAK2, IPMK, AFTPH, PIGB, LRRK2, ANKRD44,
TUT7, SYTL4, SMG1, PDE8A, MAP3K2, FOSL2, SLC24A1, IL6R, PFKFB3, TRIM38, APOLD1, RPA4, IFRD1, NFIL3, FOXO1, PTPN22, RUFY2, JAK1, TRAF3IP2, SLC22A5, ETS2, UBR5, SPAG9, RP11-16E23.4, AHI1,
MIGA1, TLR6, SELP, ELL2, HERC4, GSAP, MAFF, BMPR1AP1, TBC1D15, RP11-632K20.7, THADA, RPL18AP2, MKLN1, TTC39B, TMEM140, AMPD3, GLRA1, SPDYA, EIF2AK3, RORA, INPP5B, TMEM33, BLTP3B, GALK2, FAM181A,
ZNF654, EIF4E2P1, EFCAB7, LYST, TRIM4, PEX5L, CYLD, ZNF331, OTULIN, SMG1P1, CLOCK, SMG1P4, KDM7A, PLEKHA3, ETF1P2, POLK, OVCH1, ZNF277, VCPIP1, RASA2, XRN1, INTS6, MPZL2, GDAP2, HAVCR2,
ZBED6, CFLAR, RP11-17G11.1, SNTB2, VPS13B, ABCC4, KIAA0825, BRAF, PALS2, NPAT, EXOSC6, NUP98, ZNF750, TENT2, RIC1, PIK3C3, RGPD8, ATR, CTD-3088G3.8, ESYT2, SMG1P3, CAPN7, TANK, NR3C1, FBXL20,
RP11-437B10.1, UHRF2, LRRTM2, INVS, MILR1, ACAP2, CHD1, CAST, SOD2, UBE2W, RP11-44D5.1, AP000925.2, ITPR2, ZNF451, RBBP5, SLC22A4, ZNF143, DCLRE1C, ZBTB11, LINC01347, PPP2R1B, MLKL, ATG7, PHC3, RP11-392A14.9,
TMF1, ZBTB43, WDR70, RP11-2H8.4, SNIP1, RAD51B, F5, WDFY3, BAZ1A, ATXN7, PDE4D, RP11-648O15.1, CYP51A1P3, RMC1, INO80, CDK17, PTPDC1, SMG1P5, KDM4C, AC092881.1, DDX10P1, TRIM63, ELF1, ABCA6, ERN1,
NPIPB4, RP11-468E2.4, UTP15, ZNF841, RUFY3, NPIPB9, TUBGCP5, ZNF460, MPV17L, TNFRSF10A, NR4A3, FCHO2, RP4-744I24.4, PTPN14, RHBDD1, HSPBAP1, PCF11, LOC100421166, GABPB2, REV3L, C9orf72, ANKRD28, RP11-274B21.1, RELCH, LETM2,
RANBP2, GK5, ZNF962P, RP1-206D15.5, C5AR1, TRPM7, RP11-188C12.2, RP11-454F8.2, MYCBP2, ZNF274, SLC15A4, ULK4, TAOK3, UVRAG, ELMOD3, OSBPL6, CD55, DOCK5, MARK2P8, ODR4, CYREN, SLC19A2, ACACB, RAB22A, SLC25A32,
RAPGEF6, PCDHGB3, HEMK1, SMG1P7, ANKLE2, ANGPT2, MTF1, DGKG, SIGLEC15, WASHC4, GNE, SLC25A16, AGO3, SLC10A6, TOR1AIP2, HOOK3, ARHGEF12, CRYBG1, DRC9, ARFGEF1, GAPVD1, RNF135, PCNX4, HTATIP2, UAP1,
FOXN4, NSUN4, ARID4B, ANGEL2, ESR2, PARN, NDEL1, CCT5P1, AC017028.1, AP3B2, SLC25A18, RP11-668G10.2, DDX10, IRF1, ALPK1, DYNC2LI1, UTP6, GPR75, RP11-449H3.3, SAT1, AC096921.2, RFTN2, ZNF81, ZNF700, IGSF6,
F2RL3, AP1G1, USP40, SECISBP2L, DUSP18, KCTD18, DST, RP11-214J9.1, PAPOLG, MPV17, RLIMP1, TNS4, DNM3, SLC7A6, GAB3, MAP3K8, NSFP1, CFAP70, PPFIA1, DENND3, ZNF140, DIAPH2, GGCX, AL590762.10, CYP4B1
